MED21
Homo sapiens, Enrichr library huMAP

Set type: proteins that physically interact with the named protein or belong to its complex
Resource: http://proteincomplexes.org/

Genes (15):
MED12, MED13, MED14, MED15, MED16, MED18, MED20, MED22, MED23, MED27, MED29, MED31, MED4, MED6, MED7
